Organism: Mus musculus
Source: Mouse Genome Informatics, Mammalian Phenotype annotations of single-gene genotypes

Genes whose perturbation gives this phenotype (58):
- Ptk2 (PTK2 protein tyrosine kinase 2): Ptk2<tm1Imeg>/Ptk2<tm1Imeg> PMID:7566154; Ptk2<tm1Imeg>/Ptk2<+> PMID:12595342
- Mib1 (MIB E3 ubiquitin protein ligase 1): Mib1<tm1Kong>/Mib1<tm1Kong> PMID:16000382
- Ccn1 (cellular communication network factor 1): Ccn1<tm1Lfl>/Ccn1<tm1Lfl> PMID:12446788
- Kctd10 (potassium channel tetramerisation domain containing 10): Kctd10<tm1.2Zji>/Kctd10<tm1.2Zji> PMID:25401743
- Apela (apelin receptor early endogenous ligand): Apela<tm1.2Brre>/Apela<tm1.2Brre> PMID:28663440
- Rdh10 (retinol dehydrogenase 10 (all-trans)): Rdh10<trex>/Rdh10<trex> PMID:21305688
- Eng (endoglin): Eng<tm1Dyl>/Eng<tm1Dyl> PMID:10348742; Eng<tm1Hma>/Eng<tm1Hma> PMID:10625534
- Flt1 (FMS-like tyrosine kinase 1): Flt1<tm2Msh>/Flt1<tm2Msh> PMID:15601855; Flt1<tm1Jrt>/Flt1<tm1Jrt> PMID:7596436
- Wnk1 (WNK lysine deficient protein kinase 1): Wnk1<Gt(OST38262)Lex>/Wnk1<Gt(OST38262)Lex> PMID:19644017
- Isl1 (ISL1 transcription factor, LIM/homeodomain): Isl1<tm1Tmj>/Isl1<tm1Tmj> PMID:8565076
- Elp1 (elongator complex protein 1): Elp1<tm1Id>/Elp1<tm1Id> PMID:22046433; Elp1<tm1.1Id>/Elp1<tm1.1Id> PMID:22046433
- Mapk7 (mitogen-activated protein kinase 7): Mapk7<tm1Kda>/Mapk7<tm1Kda> PMID:12093914; Mapk7<tm1Wnt>/Mapk7<tm1Wnt> PMID:12221099
- Pik3ca (phosphatidylinositol-4,5-bisphosphate 3-kinase catalytic subunit alpha): Pik3ca<tm1Bvan>/Pik3ca<tm1Bvan> PMID:18449193
- Ednra (endothelin receptor type A): Ednra<tm1Ywa>/Ednra<tm1Ywa> PMID:9449664
- Tmem100 (transmembrane protein 100): Tmem100<tm1.1Ysai>/Tmem100<tm1.1Ysai> PMID:22783020
- Lemd3 (LEM domain containing 3): Lemd3<Gt(XST167)Byg>/Lemd3<Gt(XST167)Byg> PMID:16943282
- Rasa1 (RAS p21 protein activator 1): Rasa1<tm2.1Pdk>/Rasa1<tm2.1Pdk> PMID:25283357
- Ttn (titin): Ttn<shru>/Ttn<shru> PMID:15136139
- Commd9 (COMM domain containing 9): Commd9<Gt(AQ0362)Wtsi>/Commd9<Gt(AQ0362)Wtsi> PMID:26553930
- Smad5 (SMAD family member 5): Smad5<tm1Cxd>/Smad5<tm1Cxd> PMID:10079220
- Hdac7 (histone deacetylase 7): Hdac7<tm1Eno>/Hdac7<tm1Eno> PMID:16873063
- Krit1 (KRIT1, ankyrin repeat containing): Krit1<tm1Dmar>/Krit1<tm1Dmar> PMID:14993192
- Vegfa (vascular endothelial growth factor A): Vegfa<tm1Gne>/Vegfa<+> PMID:8602242; Vegfa<tm2.1Nagy>/Vegfa<tm2.1Nagy> PMID:11934854; Vegfa<tm1Dco>/Vegfa<tm1Dco> PMID:8602241; 1 more
- Notch1 (notch 1): Notch1<tm1Grid>/Notch1<tm1Grid> PMID:10837027
- Wasf2 (WASP family, member 2): Wasf2<tm1Tta>/Wasf2<tm1Tta> PMID:12879075
- Mef2c (myocyte enhancer factor 2C): Mef2c<tm1Eno>/Mef2c<tm1Eno> PMID:9778514
- Myc (Myc proto-oncogene, bHLH transcription factor): Myc<tm1Jlc>/Myc<tm1Jlc> PMID:12368264
- Ccm2 (cerebral cavernous malformation 2): Ccm2<Gt(RRG051)Byg>/Ccm2<Gt(RRG051)Byg> PMID:19151727
- Fn1 (fibronectin 1): Fn1<tm1Hyn>/Fn1<tm1Hyn> PMID:8306876
- Nkx2-5 (NK2 homeobox 5): Nkx2-5<tm1Siz>/Nkx2-5<tm1Siz> PMID:10021345
- Ptprj (protein tyrosine phosphatase receptor type J): Ptprj<tm1Taka>/Ptprj<tm1Taka> PMID:12588999
- Lmo2 (LIM domain only 2): Lmo2<tm1Thr>/Lmo2<tm1Thr> PMID:8033210
- Zfp36l1 (zinc finger protein 36, C3H type-like 1): Zfp36l1<tm1Seb>/Zfp36l1<tm1Seb> PMID:17013884
- Flt4 (FMS-like tyrosine kinase 4): Flt4<tm1Ali>/Flt4<tm1Ali> PMID:9794766
- Acvrl1 (activin A receptor, type II-like 1): Acvrl1<tm1Dyl>/Acvrl1<tm1Dyl> PMID:12941632; Acvrl1<tm1Dgen>/Acvrl1<tm1Dgen> PMID:22783020
- Hif1a (hypoxia inducible factor 1, alpha subunit): Hif1a<tm1Jhu>/Hif1a<tm1Jhu> PMID:9436976; Hif1a<tm1Pec>/Hif1a<tm1Pec> PMID:14659802; Hif1a<tm1Rsjo>/Hif1a<tm1Rsjo> PMID:9606183; 1 more
- Poglut1 (protein O-glucosyltransferase 1): Poglut1<Gt(IST10323G11)Tigm>/Poglut1<Gt(IST10323G11)Tigm> PMID:21490058
- Mycn (Mycn proto-oncogene, bHLH transcription factor): Mycn<tm1Par>/Mycn<tm1Par> PMID:1459449
- Tdg (thymine DNA glycosylase): Tdg<tm1.1Abc>/Tdg<tm1.1Abc> PMID:21722948
- Foxo1 (forkhead box O1): Foxo1<tm1Tf>/Foxo1<tm1Tf> PMID:15184386; Foxo1<tm1.1Dac>/Foxo1<tm1.1Dac> PMID:22055502
- Bcas3 (BCAS3 microtubule associated cell migration factor): Bcas3<tm1.1Msin>/Bcas3<tm1.1Msin> PMID:29618843
- Pxn (paxillin): Pxn<tm1Smth>/Pxn<tm1Smth> PMID:11784865
- Itga5 (integrin alpha 5 (fibronectin receptor alpha)): Itga5<tm1Hyn>/Itga5<tm1Hyn> PMID:7508365
- Rasip1 (Ras interacting protein 1): Rasip1<tm1.1Oncl>/Rasip1<tm1.1Oncl> PMID:21396893; Rasip1<tm1.1Wye>/Rasip1<tm1.1Wye> PMID:23886837
- Tbx1 (T-box 1): Tbx1<tm1Bld>/Tbx1<tm1Bld> PMID:11242049
- Dll4 (delta like canonical Notch ligand 4): Dll4<tm1Jrt>/Dll4<tm1Jrt> PMID:15466159; Dll4<tm1Jrt>/Dll4<+> PMID:15466159; Dll4<tm1Grid>/Dll4<+> PMID:15466160; 1 more
- Prdm1 (PR domain containing 1, with ZNF domain): Prdm1<tm1Rob>/Prdm1<tm1Rob> PMID:15750184; Prdm1<tm2Rob>/Prdm1<tm2Rob> PMID:15750184; Prdm1<tm1.1Clme>/Prdm1<tm1.1Clme> PMID:15750184; 1 more
- Zmiz1 (zinc finger, MIZ-type containing 1): Zmiz1<tm1Zsu>/Zmiz1<tm1Zsu> PMID:17967885
- Map3k7 (mitogen-activated protein kinase kinase kinase 7): Map3k7<Gt(XB444)Byg>/Map3k7<Gt(XB444)Byg> PMID:16556914
- Med24 (mediator complex subunit 24): Med24<tm1Rgr>/Med24<tm1Rgr> PMID:12093747
- Kdr (kinase insert domain protein receptor): Kdr<tm1Jrt>/Kdr<tm1.1Msh> PMID:15644447; Kdr<tm1Jrt>/Kdr<tm1Jrt> PMID:15644447
- Etv2 (ets variant 2): Etv2<Gt(141.1H7)Cmhd>/Etv2<Gt(141.1H7)Cmhd> PMID:19129488
- Stk11 (serine/threonine kinase 11): Stk11<tm1Tpm>/Stk11<tm1Tpm> PMID:11509733; Stk11<tm2.1Tpm>/Stk11<tm2.1Tpm> PMID:11509733
- Smad2 (SMAD family member 2): Smad2<m1Mag>/Smad2<m1Mag> PMID:12432092
- Myocd (myocardin): Myocd<tm1Eno>/Myocd<tm1Eno> PMID:12867591
- Rbpj (recombination signal binding protein for immunoglobulin kappa J region): Rbpj<tm1Kyo>/Rbpj<tm1Kyo> PMID:15466160
- Nrp1 (neuropilin 1): Nrp1<tm1Hfu>/Nrp1<tm1Hfu> PMID:10518505
- T (brachyury, T-box transcription factor T): T/T

Further genes annotated to more specific terms (23):
Setd5, Bmp10, Cxadr, Brd2, Sox4, Traf6, Tal1, Smg9, B9d2, Ece1, Ngfr, Kat7, Tll1, Tfap2a, Cdh5, Sh3pxd2a, Prrc2b, Scx, Rpgrip1l, Tgfb2, Cert1, Pnpla6, Pax3

Phenotype: abnormal dorsal aorta morphology
any structural anomaly of the paired arterial structures of the embryo that supplies each developing somite via efferent segmental arteries; the dorsal aortae articulate with the umbilical arteries, which return mixed blood to the villi of the chorion for reoxygenation
Identifier: MP:0004787
Synonyms: abnormal embryonic dorsal aorta morphology
Parent terms: is a abnormal artery development
Child terms with annotated genes: dilated dorsal aorta (18); persistent right dorsal aorta (16); abnormal ductus caroticus morphology (2)
